Organism: Homo sapiens
Source: Human Phenotype Ontology gene annotations

Genes with this phenotype in their diseases (1):
- KIF15 (kinesin family member 15): 21q22.11q22.12 microdeletion syndrome (ORPHA:261323, occasional)

Phenotype: Short proximal phalanx of the 2nd finger
Hypoplasia (congenital reduction in size) of the proximal phalanx of the second finger.
Identifier: HP:0009597
Synonyms: Hypoplastic/small proximal phalanx of the 2nd finger; Short proximal index finger phalanx; Short proximal phalanx of the second finger
Parent terms: is a Short 2nd finger; is a Aplasia/Hypoplasia of the proximal phalanx of the 2nd finger; is a Short proximal phalanx of finger
